autosomal dominant nonsyndromic deafness 5
Xenopus laevis, Alliance of Genome Resources disease annotations

An autosomal dominant nonsyndromic deafness that is characterized by postlingual onset in the first decade of life and high frequency progressive hearing loss, and has material basis in heterozygous mutation in the gasdermin E (GSDME) gene on chromosome 7p15.

Identifier: DOID:0110575
Synonyms: autosomal dominant deafness 5; AUTOSOMAL DOMINANT NONSYNDROMIC HEARING LOSS 5; DFNA5; GSDME-RELATED CONDITION
Parent terms: is a autosomal dominant nonsyndromic deafness
Evidence codes: IEA electronic annotation

Associated genes (1):
- gsdme.L (gasdermin E L homeolog): implicated via orthology, IEA based on GSDME (Hsa)
